# positive regulation of branching involved in ureteric bud morphogenesis

Organism: Homo sapiens
Source: Gene Ontology annotations
Aspect: biological process
Evidence codes: IDA direct assay; IEA electronic annotation; ISS sequence or structural similarity

Any process that increases the rate, frequency or extent of branching involved in ureteric bud morphogenesis, the process in which the branching structure of the ureteric bud is generated and organized. The ureteric bud is an epithelial tube that grows out from the metanephric duct. The bud elongates and branches to give rise to the ureter and kidney collecting tubules.

Genes annotated directly (2):
- AGT (angiotensinogen): involved in, IDA PMID:18607644
- GDNF (glial cell derived neurotrophic factor): involved in, IDA PMID:17229286; IDA PMID:8657307; IEA

Genes annotated directly: involved in, IEA (6):
TGFB1, GREM1, MAGED1, HOXB7, AGTR2, LGR4

Genes annotated directly: involved in, ISS; IEA (8):
LHX1, NOG, SIX1, SIX4, SMO, SOX8, SOX9, VEGFA

Identifier: GO:0090190
Parent terms: is a positive regulation of multicellular organismal process; is a regulation of branching involved in ureteric bud morphogenesis; is a positive regulation of morphogenesis of an epithelium
Regulates: positively regulates branching involved in ureteric bud morphogenesis
